Persistent Truncus Arteriosus MP:0002633
Mus musculus, Enrichr library MGI Mammalian Phenotype Level 4 2024

Set type: genes associated with a phenotype
Resource: http://www.informatics.jax.org/

Genes (61):
- Aldh1a2 (aldehyde dehydrogenase family 1, subfamily A2)
- Ate1 (arginyltransferase 1)
- Brd2 (bromodomain containing 2)
- Carm1 (coactivator-associated arginine methyltransferase 1)
- Cc2d2a (coiled-coil and C2 domain containing 2A)
- Ccp110 (centriolar coiled coil protein 110)
- Cert1 (ceramide transporter 1)
- Chrd (chordin)
- Chtop (chromatin target of PRMT1)
- Cited2 (Cbp/p300-interacting transactivator, with Glu/Asp-rich carboxy-terminal domain, 2)
- Dock1 (dedicator of cytokinesis 1)
- Dvl2 (dishevelled segment polarity protein 2)
- Dvl3 (dishevelled segment polarity protein 3)
- Ece1 (endothelin converting enzyme 1)
- Ednra (endothelin receptor type A)
- Flna (filamin, alpha)
- Foxp1 (forkhead box P1)
- Fuz (fuzzy planar cell polarity protein)
- Gata3 (GATA binding protein 3)
- Hoxa3 (homeobox A3)
- Ift140 (intraflagellar transport 140)
- Ift88 (intraflagellar transport 88)
- Jun (Jun proto-oncogene, AP-1 transcription factor subunit)
- Lama5 (laminin, alpha 5)
- Tbx1 (T-box 1)
- Lrp2 (low density lipoprotein receptor-related protein 2)
- Ltbp1 (latent transforming growth factor beta binding protein 1)
- Mecom (MDS1 and EVI1 complex locus)
- Meis2 (Meis homeobox 2)
- MORC2
- Mosmo (modulator of smoothened)
- Mrtfb (myocardin related transcription factor B)
- Ndst1 (N-deacetylase/N-sulfotransferase (heparan glucosaminyl) 1)
- Nf1 (neurofibromin 1)
- Nrp1 (neuropilin 1)
- Ntf3 (neurotrophin 3)
- Nxn (nucleoredoxin)
- Parva (parvin, alpha)
- Pax3 (paired box 3)
- Pbx1 (pre B cell leukemia homeobox 1)
- Pcsk5 (proprotein convertase subtilisin/kexin type 5)
- Pcsk6 (proprotein convertase subtilisin/kexin type 6)
- Pierce1 (piercer of microtubule wall 1)
- Plxnd1 (plexin D1)
- Pnn (pinin)
- Psph (phosphoserine phosphatase)
- Qsox1 (quiescin Q6 sulfhydryl oxidase 1)
- Rdh10 (retinol dehydrogenase 10 (all-trans))
- Rxra (retinoid X receptor alpha)
- Sema3c (sema domain, immunoglobulin domain (Ig), short basic domain, secreted, (semaphorin) 3C)
- Setd5 (SET domain containing 5)
- Sh3pxd2a (SH3 and PX domains 2A)
- Sox11 (SRY (sex determining region Y)-box 11)
- Sox4 (SRY (sex determining region Y)-box 4)
- Ssr1 (signal sequence receptor, alpha)
- Ssr2 (signal sequence receptor, beta)
- Tbc1d32 (TBC1 domain family, member 32)
- Tfap2a (transcription factor AP-2, alpha)
- Vegfa (vascular endothelial growth factor A)
- Wdpcp (WD repeat containing planar cell polarity effector)
- Wnt5a (WNT family member 5A)
